carbamoyl-phosphate synthase (glutamine-hydrolyzing) activity
Xenopus laevis, Gene Ontology annotations

Catalysis of the reaction: hydrogencarbonate + L-glutamine + 2 ATP + H2O = carbamoyl phosphate + L-glutamate + 2 ADP + phosphate + 2 H+.

Identifier: GO:0004088
Synonyms: carbamoyl phosphate synthase (glutamine-hydrolyzing) activity
Parent terms: is a carbon-nitrogen ligase activity, with glutamine as amido-N-donor
Aspect: molecular function
Evidence codes: IEA electronic annotation

Genes annotated directly (2):
- cps1.L (carbamoyl-phosphate synthase 1 L homeolog): enables, IEA
- cad.L (carbamoyl-phosphate synthetase 2, aspartate transcarbamylase, and dihydroorotase L homeolog): enables, IEA
